CBX2 (chromobox 2)
Homo sapiens, ChEA3 tissue library, breast

Content: genes co-expressed with the factor in samples of this tissue

Co-expressed genes (300):
SAPCD2, MDH2, CBX8, NDUFB9, HPDL, P2RY6, NTAQ1, SLC25A10, ETFA, PKMYT1, MYBL2, STRA13, SUSD2, C8orf76, ASCL2, DERL1, VAPB, VPS72, SYNGR2, TFAP2C, TBL2, HNRNPF, KCNK13, ZNF48, ATAD2,
CDT1, TBC1D30, TIMELESS, GID8, DNMT3B, RPS14, RAE1, DCLRE1B, IMPDH1, NOL11, PSMC1, DHTKD1, RNF114, CBX4, KIF22, ABHD11, MSX2, ZWINT, MRPS16, CSTF1, RBM8A, RPL19, DBF4, MCM7, RAB15,
LACTB2, JPT2, PRMT6, SIGLEC6, NBN, PRRT3, TACO1, MKRN4P, SPATA2, NHP2, BOLA1, CYB561, PFDN4, RFC2, CCNF, DCTPP1, MRPL9, TRAP1, SAE1, SMARCD2, IDH2, RTF2, JTB, TROAP, DCAF7,
RMND5B, TTF2, IMP4, DNPEP, RPL7, USP7, SLC25A13, MAZ, MRPS34, DLX3, UFSP1, TDRD1, FANCI, DNAJA3, ZHX1, TUBD1, C17orf58, RCC1, TK1, PPFIA3, IPO4, NUP210, POP7, RMI2, TMEM52,
DLG3, DNAAF5, RFC3, MMEL1, MRM2, SLC19A1, ZNF687, PGP, BLM, NELFCD, SNRNP25, NTHL1, EPCAM, RAD23B, TYW2, TEDC2, STARD10, HNRNPAB, HOXC13, RNF223, MAL2, TAF11, BAZ1B, HMGB1, TUFM,
RPRM, DBNDD1, HILPDA, SKA2, UBE2Q1, ENSA, KREMEN2, BRI3BP, MCM4, TIGD3, FA2H, HDDC3, TDG, ATP2C2, TSEN54, PSPC1, JPH1, RMDN1, MCM2, PYCR1, TSEN34, GNPNAT1, PODXL2, NUDT8, PDAP1,
EMP2, CEP15, CCZ1B, OSGIN2, AAGAB, TMEM183A, PUS7, PPP1R3D, SET, ZNRF1, WDR5, RUSC1, YBX2, GCC1, MTCH2, TH, BMP7, CGREF1, DARS2, DSCC1, HMCES, ZHX1-C8orf76, TDH, MRPS25, ESPL1,
G6PD, ECI1, DDX23, PRMT1, NDUFB10, RPS3, TDP1, GRHL2, DYNC2I2, NHERF1, GFER, GPI, FRAT2, TUBA5P, NUDT16L1, RPSA, UQCC4, PRC1, MTHFD2, TBX2, STARD7, LEO1, PCCB, ZDHHC23, THOC7,
KRT18, CXXC5, BCAS2, NIPSNAP1, LPCAT1, MRPS7, ABT1, HMGN1, PPP1CA, CBS, EIF2AK1, MAGEF1, OTUD6B, CYP2J2, PSMD6, LMNB1, LAGE3, BAMBI, LRRC45, SLC25A38, UNG, E2F6, GOLT1A, GSE1, MCM6,
AURKA, RP11-26J3.4, DHRS13, FOXA1, TYSND1, TRIM37, IQCE, SYNJ2BP-COX16, FAM86JP, CSDE1, SPR, HEATR6, GNB2, SLC39A1, ATP5MJ, CCDC137, TEDC1, WNT7B, TINCR, PSMD4, KRT19, SUMO3, PCBD1, CABLES2, FBP1,
TRAPPC2L, FAM120AOS, SNRPE, STRBP, SLC25A1, SLC9A2, RINT1, IL17D, ATP5F1E, ALKBH4, CHD4, FTSJ3, MRPS18B, PAQR4, SNRPD3, COIL, AKT1, TIMCC, CPNE3, FASTKD4, NR2C2AP, CBX3, FAM217B, ATP5MF-PTCD1, RAD51C,
BZW2, GTF3C2, PCDHA7, MCRS1, GINS1, KRT8, NUCKS1, RUMY4, AP1M2, MRPL11, BAG5, ALKBH2, CALM1, MACROD1, NFYB, TBC1D31, BRIP1, GNG13, TPD52L1, CNNM4, TBL1X, CDK4, ATP5MC3, COMTD1, LIG1
